Gene list: spinal canal stenosis
Species: Homo sapiens
Database: Harmonizome dataset HPO Gene-Disease Associations
Link: http://compbio.charite.de/hpoweb/showterm?id=HP:0003416
Set type: phenotype
Association: gene-phenotype associations by mapping disease genes to disease phenotypes
Measurement: association by data aggregation

Genes (19):
PRKAR1A AKT1 NOG GABRD TBCE AIP SKI PRDM16 PHF6 DYM PDE4D IDUA ADAMTS10 FGFR3 PHEX FGF23 FBN1 PAPSS2 KCNAB2
